Organism: Homo sapiens
Source: Enrichr library Reactome Pathways 2024
Set type: genes taking part in a curated pathway
Resource: https://reactome.org/download-data

Genes (13):
MSRA, MT2748, RV1283C, GLBN, AHPC, GGTA1, RV2238C, ADHE2, TPO, RV1280C, RV1282C, RV1281C, TRXA

Gene set: Tolerance By Mtb To Nitric Oxide Produced By Macrophages
